microRNA set: detection of temperature stimulus (GO:0016048)
Species: Mus musculus
Database: miEAA, GO Annotations indirect mature

microRNAs (13):
mmu-miR-1967, mmu-miR-1968-5p, mmu-miR-3086-3p, mmu-miR-3102-5p, mmu-miR-344f-3p, mmu-miR-365-3p, mmu-miR-3961, mmu-miR-466d-5p, mmu-miR-466i-5p, mmu-miR-466k, mmu-miR-466l-5p, mmu-miR-5113, mmu-miR-681
